# M.v

Organism: Caenorhabditis elegans
Source: Alliance of Genome Resources curated wild-type expression

post-embryonic cell of pedigree M.v

Genes expressed here (5):
- fozi-1 (Formin-homology and zinc finger domains protein 1): (Nematoda Life Stage, immunohistochemistry) PMID:17138663
- hlh-8 (Twist-related protein): (Nematoda Life Stage, immunohistochemistry) PMID:9716413; (Nematoda Life Stage, in situ reporter) PMID:9716413
- inx-3 (Innexin-3): (Nematoda Life Stage, immunohistochemistry) PMID:12679112
- let-60 (Ras protein let-60): (Nematoda Life Stage, in situ reporter) PMID:9533963
- mls-2 (Homeobox protein mls-2): (Nematoda Life Stage, immunohistochemistry) PMID:16107479

Identifier: WBbt:0007177
Parent terms: is a post-embryonic cell
